Organism: Xenopus tropicalis
Source: Alliance of Genome Resources disease annotations
Evidence codes: IEA electronic annotation

Associated genes (5):
- hbe1 (hemoglobin subunit epsilon 1): implicated via orthology, IEA based on HBB (Hsa)
- hbe1.2 (hemoglobin subunit epsilon gene 2): implicated via orthology, IEA based on HBB (Hsa)
- hbg2 (hemoglobin subunit gamma 2): implicated via orthology, IEA based on HBB (Hsa)
- LOC101735171 (hemoglobin subunit beta-2): implicated via orthology, IEA based on HBB (Hsa)
- XB5745823 (uncharacterized XB5745823): implicated via orthology, IEA based on HBB (Hsa)

Disease: mucormycosis
An opportunistic mycosis that results in fungal infection located in sinuses, located in brain, or located in lungs of immunocompromised people, has material basis in Mucorales molds.
Identifier: DOID:8485
Synonyms: disseminated mucormycosis; mucormycoses
Parent terms: is a opportunistic mycosis; is a Zygomycosis
